# Thick vermilion border

Organism: Homo sapiens
Source: Human Phenotype Ontology gene annotations

Increased width of the skin of vermilion border region of upper lip.

Genes with this phenotype in their diseases (171):
- ABCC9: Cantú syndrome (ORPHA:1517, very frequent)
- ACSL4: Alport syndrome-intellectual disability-midface hypoplasia-elliptocytosis syndrome (ORPHA:86818, frequent)
- ADAM22: developmental and epileptic encephalopathy, 61 (OMIM:617933, 1/1)
- ADAMTS2 (ADAM metallopeptidase with thrombospondin type 1 motif 2): Ehlers-Danlos syndrome, dermatosparaxis type (OMIM:225410)
- ADAT3: Intellectual disability-strabismus syndrome (ORPHA:363528, occasional)
- AFF2: FRAXE intellectual disability (ORPHA:100973, frequent); FRAXE intellectual disability (OMIM:309548, 1/4)
- AGA (aspartylglucosaminidase): Aspartylglucosaminuria (ORPHA:93, very frequent)
- AIMP2: leukodystrophy, hypomyelinating, 17 (OMIM:618006, 2/4)
- AIP: Acromegaly (ORPHA:963, frequent)
- AMMECR1 (AMMECR nuclear protein 1): Alport syndrome-intellectual disability-midface hypoplasia-elliptocytosis syndrome (ORPHA:86818, frequent)
- ANKRD11: 16q24.3 microdeletion syndrome (ORPHA:261250, occasional)
- ANTXR1: GAPO syndrome (OMIM:230740, 2/2)
- AP1S2: syndromic X-linked intellectual disability 5 (OMIM:304340)
- AP4S1: hereditary spastic paraplegia 52 (OMIM:614067)
- ARID1A (AT-rich interaction domain 1A): intellectual disability, autosomal dominant 14 (OMIM:614607, 3/3)
- ATP6V1B2: Zimmermann-Laband syndrome 2 (OMIM:616455, 1/2)
- ATRX: alpha-thalassemia/impaired intellectual development syndrome, X-linked (OMIM:301040, 1/1)
- AUTS2: autism spectrum disorder due to AUTS2 deficiency (OMIM:615834, 2/2)
- BCAS3: Hengel-Maroofian-Schols syndrome (OMIM:619641, 15/15)
- BORCS8: neurodegeneration, infantile-onset, with optic atrophy and brain abnormalities (OMIM:620987, 1/3)
- BRAF: cardiofaciocutaneous syndrome 1 (OMIM:115150, 8/17); Noonan syndrome 7 (OMIM:613706, 2/5)
- CACNA1I: neurodevelopmental disorder with speech impairment and with or without seizures (OMIM:620114, 1/6)
- CBL: CBL-related disorder (OMIM:613563, 2/3)
- CCDC47: trichohepatoneurodevelopmental syndrome (OMIM:618268, 4/4)
- CCDC8: 3M syndrome 3 (OMIM:614205, 2/6)
- CDC45: Ear-patella-short stature syndrome (ORPHA:2554, occasional)
- CDC6 (cell division cycle 6): Ear-patella-short stature syndrome (ORPHA:2554, occasional); Meier-Gorlin syndrome 5 (OMIM:613805, 1/1)
- CDKL5: CDKL5-deficiency disorder (ORPHA:505652, frequent)
- CDT1: Ear-patella-short stature syndrome (ORPHA:2554, occasional)
- CIT (citron rho-interacting serine/threonine kinase): microcephaly 17, primary, autosomal recessive (OMIM:617090, 7/7)
- CNTNAP1: congenital hypomyelinating neuropathy 3 (OMIM:618186, 1/3)
- CNTNAP2: cortical dysplasia-focal epilepsy syndrome (OMIM:610042, 2/3)
- COG6: Hypohidrosis-enamel hypoplasia-palmoplantar keratoderma-intellectual disability syndrome (ORPHA:363523, frequent)
- COG7: COG7-congenital disorder of glycosylation (OMIM:608779)
- CWC27: metaphyseal chondrodysplasia-retinitis pigmentosa syndrome (OMIM:250410)
- DLK1 (delta like non-canonical Notch ligand 1): Kagami-Ogata syndrome due to paternal uniparental disomy of chromosome 14 (ORPHA:96334, occasional)
- DOCK7: developmental and epileptic encephalopathy, 23 (OMIM:615859, 1/3); Early-onset epileptic encephalopathy-cortical blindness-intellectual disability-facial dysmorphism syndrome (ORPHA:411986, occasional)
- DONSON: Meier-Gorlin syndrome 10 (OMIM:621528, 1/1)
- DOT1L: Nil-Deshwar neurodevelopmental syndrome (OMIM:621265, 1/9)
- DPYSL5 (dihydropyrimidinase like 5): Ritscher-Schinzel syndrome 4 (OMIM:619435, 1/6)
- EDA: X-linked hypohidrotic ectodermal dysplasia (OMIM:305100, 1/1)
- EDAR: Autosomal dominant hypohidrotic ectodermal dysplasia (ORPHA:1810, occasional); ectodermal dysplasia 10B, hypohidrotic/hair/tooth type, autosomal recessive (OMIM:224900)
- EDARADD: Autosomal dominant hypohidrotic ectodermal dysplasia (ORPHA:1810, occasional); ectodermal dysplasia 10B, hypohidrotic/hair/tooth type, autosomal recessive (OMIM:224900)
- EDEM3: congenital disorder of glycosylation, type 2v (OMIM:619493, 1/12)
- EIF2S3: MEHMO syndrome (ORPHA:85282, very frequent)
- EPG5 (ectopic P-granules 5 autophagy tethering factor): Vici syndrome (OMIM:242840, 1/27)
- ERF: Chitayat syndrome (OMIM:617180, 1/1)
- ERMARD: 6q terminal deletion syndrome (ORPHA:75857, frequent)
- EXOSC1: pontocerebellar hypoplasia, type 1F (OMIM:619304, 1/1)
- EXOSC5: cerebellar ataxia, brain abnormalities, and cardiac conduction defects (OMIM:619576, 1/2)
- FBXO11: intellectual developmental disorder with dysmorphic facies and behavioral abnormalities (OMIM:618089, 1/1)
- FBXO31: intellectual developmental disorder, autosomal recessive 45 (OMIM:615979, 5/5)
- FHL1 (four and a half LIM domains 1): Uruguay faciocardiomusculoskeletal syndrome (OMIM:300280, 1/3)
- FIBP: tall stature-intellectual disability-renal anomalies syndrome (OMIM:617107, 1/1); Tall stature-intellectual disability-renal anomalies syndrome (ORPHA:500095, frequent)
- FLNA: cardiac valvular dysplasia, X-linked (OMIM:314400, very rare); terminal osseous dysplasia-pigmentary defects syndrome (OMIM:300244, 2/3)
- FOXP1: FOXP1 Syndrome (ORPHA:391372, frequent)
- FRA10AC1: neurodevelopmental disorder with growth retardation, dysmorphic facies, and corpus callosum abnormalities (OMIM:620113, 2/5)
- GALNT2: congenital disorder of glycosylation, type iit (OMIM:618885)
- GMNN: Meier-Gorlin syndrome 6 (OMIM:616835, 3/3); Ear-patella-short stature syndrome (ORPHA:2554, occasional)
- GNPTAB: mucolipidosis type III, alpha/beta (OMIM:252600, 1/1)
- GNS: mucopolysaccharidosis type 3D (OMIM:252940, 1/3)
- GPC3: Simpson-Golabi-Behmel syndrome type 1 (OMIM:312870, 4/6)
- GPR101: Acromegaly (ORPHA:963, frequent)
- GRIA1: intellectual developmental disorder, autosomal dominant 67 (OMIM:619927, 1/4)
- GRIA3: X-linked intellectual disability due to GRIA3 mutations (ORPHA:364028, occasional)
- GTF3C3: neurodevelopmental disorder with dysmorphic facies, brain anomalies, and seizures (OMIM:621201, 2/12)
- GTPBP1: neurodevelopmental disorder with characteristic facial and ectodermal features and tetraparesis 1 (OMIM:620888, 2/3)
- GTPBP2: Jaberi-Elahi syndrome (OMIM:617988, 16/16)
- H4C5: Tessadori-Van Haaften neurodevelopmental syndrome 3 (OMIM:619950, 1/17)
- HECTD4: neurodevelopmental disorder with seizures, spasticity, and complete or partial agenesis of the corpus callosum (OMIM:620250, 1/7)
- HNRNPH2 (heterogeneous nuclear ribonucleoprotein H2): intellectual developmental disorder, X-linked, syndromic, Bain type (OMIM:300986, 1/6)
- IDUA: Hurler syndrome (OMIM:607014, 1/1); Hurler-Scheie syndrome (OMIM:607015); Scheie syndrome (ORPHA:93474, frequent); 1 more
- IFT52: short-rib thoracic dysplasia 16 with or without polydactyly (OMIM:617102, 1/1)
- INSR: Donohue syndrome (OMIM:246200, 3/3); Donohue syndrome (ORPHA:508, occasional)
- JARID2 (jumonji and AT-rich interaction domain containing 2): developmental delay with variable intellectual disability and dysmorphic facies (OMIM:620098, 5/16)
- KAT8: Li-Ghorbani-Weisz-Hubshman syndrome (OMIM:618974, 1/9)
- KCNE5: Alport syndrome-intellectual disability-midface hypoplasia-elliptocytosis syndrome (ORPHA:86818, frequent)
- KCNH1: Temple-Baraitser syndrome (OMIM:611816, 6/6); Zimmermann-Laband syndrome 1 (OMIM:135500, 2/6); Temple-Baraitser syndrome (ORPHA:420561, frequent)
- KCNJ8: Cantú syndrome (ORPHA:1517, very frequent)
- KCNK9: Birk-Barel syndrome (ORPHA:166108, frequent)
- KDF1: Autosomal dominant hypohidrotic ectodermal dysplasia (ORPHA:1810, occasional)
- KDM2B: neurodevelopmental disorder with congenital cardiac defects and variable renal and ocular abnormalities (OMIM:621474, 1/8)
- KDM6B: neurodevelopmental disorder with coarse facies and mild distal skeletal abnormalities (OMIM:618505, 3/3)
- KIF11: Microcephaly-chorioretinopathy-lymphedema syndrome (ORPHA:2526, occasional)
- KIF15: 21q22.11q22.12 microdeletion syndrome (ORPHA:261323, occasional)
- KIF7: acrocallosal syndrome (OMIM:200990, 4/59)
- KIFBP: Goldberg-Shprintzen syndrome (OMIM:609460)
- KRAS (KRas proto-oncogene, GTPase): cardiofaciocutaneous syndrome 1 (OMIM:115150, 8/17)
- KREMEN1: ectodermal dysplasia 13, hair/tooth type (OMIM:617392, occasional)
- LARP7: Alazami syndrome (ORPHA:319671, frequent); microcephalic primordial dwarfism, Alazami type (OMIM:615071, 5/9)
- LRP6: Autosomal dominant hypohidrotic ectodermal dysplasia (ORPHA:1810, occasional)
- LTBP3: geleophysic dysplasia 3 (OMIM:617809, 1/3)
- MADD: neurodevelopmental disorder with dysmorphic facies, impaired speech, and hypotonia (OMIM:619005, 1/9)
- MAN1B1: MAN1B1-CDG (ORPHA:397941, very rare)
- MAP2K1 (mitogen-activated protein kinase kinase 1): cardiofaciocutaneous syndrome 1 (OMIM:115150, 8/17)
- MAP2K2: cardiofaciocutaneous syndrome 1 (OMIM:115150, 8/17)
- MARK2: autosomal dominant intellectual developmental disorder 76 (OMIM:621285, 3/10)
- MCM5: Meier-Gorlin syndrome 8 (OMIM:617564, 1/1)
- MED12: FG syndrome type 1 (ORPHA:93932, frequent)
- MED16: Guillouet-Gordon syndrome (OMIM:621220, 1/1)
- MEG3: Kagami-Ogata syndrome due to paternal uniparental disomy of chromosome 14 (ORPHA:96334, occasional)
- MOCS1: sulfite oxidase deficiency due to molybdenum cofactor deficiency type A (OMIM:252150)
- MOCS2: sulfite oxidase deficiency due to molybdenum cofactor deficiency type B1 (OMIM:252160)
- MRAS: Noonan syndrome 11 (OMIM:618499, 1/1)
- MYCN: Feingold syndrome type 1 (OMIM:164280)
- NAGA (alpha-N-acetylgalactosaminidase): Alpha-N-acetylgalactosaminidase deficiency type 2 (ORPHA:79280, frequent)
- NANS: spondyloepimetaphyseal dysplasia, Genevieve type (OMIM:610442)
- NAV3: neurodevelopmental disorder with poor or absent speech, dysmorphic facies, and behavioral abnormalities (OMIM:621182, 1/1)
- NF1: Neurofibromatosis type 1 due to NF1 mutation or intragenic deletion (ORPHA:363700, occasional); neurofibromatosis-Noonan syndrome (OMIM:601321, 9/22)
- NFIX: 19p13.3 microduplication syndrome (ORPHA:447980, frequent)
- NONO: Macrocephaly-intellectual disability-left ventricular non compaction syndrome (ORPHA:466791, occasional)
- OBSL1: 3M syndrome 2 (OMIM:612921, 7/9)
- OFD1: Joubert syndrome 10 (OMIM:300804, 12/12)
- OGT: intellectual developmental disorder, X-linked 106 (OMIM:300997, 2/2)
- ORC1: Meier-Gorlin syndrome 1 (OMIM:224690, 3/4); Ear-patella-short stature syndrome (ORPHA:2554, occasional)
- ORC4: Ear-patella-short stature syndrome (ORPHA:2554, occasional)
- ORC6: Ear-patella-short stature syndrome (ORPHA:2554, occasional); Meier-Gorlin syndrome 3 (OMIM:613803, 3/3)
- PCDHGC4: neurodevelopmental disorder with poor growth and skeletal anomalies (OMIM:619880, 2/19)
- PIDD1: intellectual developmental disorder, autosomal recessive 75, with neuropsychiatric features and variant lissencephaly (OMIM:619827, 2/12)
- PIGL: CHIME syndrome (ORPHA:3474, very frequent); CHIME syndrome (OMIM:280000, 6/8)
- PPP1R21: neurodevelopmental disorder with hypotonia, facial dysmorphism, and brain abnormalities (OMIM:619383, 1/3)
- PPP3CA: developmental and epileptic encephalopathy 91 (OMIM:617711, 1/6)
- PRIM1 (DNA primase subunit 1): primordial dwarfism-immunodeficiency-lipodystrophy syndrome (OMIM:620005, 2/5)
- PTDSS1: Lenz-Majewski hyperostotic dysplasia (ORPHA:2658, frequent)
- PUS7: intellectual developmental disorder with abnormal behavior, microcephaly, and short stature (OMIM:618342, 3/5)
- RAF1: Noonan syndrome 5 (OMIM:611553, 8/23)
- RBL2: Brunet-Wagner neurodevelopmental syndrome (OMIM:619690, 2/2)
- RIN2: RIN2 syndrome (OMIM:613075, 4/4)
- RNF2: Luo-Schoch-Yamamoto syndrome (OMIM:619460, 1/2)
- RNU12: Craniosynostosis-anal anomalies-porokeratosis syndrome (ORPHA:85199, frequent)
- RNU4-2: neurodevelopmental disorder with hypotonia, brain anomalies, distinctive facies, and absent language (OMIM:620851, 14/21)
- RNU4ATAC: Lowry-Wood syndrome (OMIM:226960, 3/3); Microcephalic osteodysplastic primordial dwarfism types I and III (ORPHA:2636, frequent)
- RPL17: Diamond-Blackfan anemia 22 (OMIM:621262, 1/10)
- RSPRY1: progressive spondyloepimetaphyseal dysplasia-short stature-short fourth metatarsals-intellectual disability syndrome (OMIM:616723); Progressive spondyloepimetaphyseal dysplasia-short stature-short fourth metatarsals-intellectual disability syndrome (ORPHA:457395, very frequent)
- RTL1 (retrotransposon Gag like 1): Kagami-Ogata syndrome due to paternal uniparental disomy of chromosome 14 (ORPHA:96334, occasional)
- SCUBE3 (signal peptide, CUB domain and EGF like domain containing 3): short stature, facial dysmorphism, and skeletal anomalies with or without cardiac anomalies 2 (OMIM:619184, 7/15)
- SEC31A: neurodevelopmental disorder with spastic quadriplegia, optic atrophy, seizures, and structural brain anomalies (OMIM:618651, 2/2)
- SET (SET nuclear proto-oncogene): intellectual developmental disorder, autosomal dominant 58 (OMIM:618106, 2/10)
- SETBP1 (SET binding protein 1): intellectual developmental disorder, autosomal dominant 29 (OMIM:616078, 1/6)
- SH3PXD2B: Frank-Ter Haar syndrome (ORPHA:137834, very frequent)
- SLC35A2: SLC35A2-congenital disorder of glycosylation (OMIM:300896)
- SMARCB1: intellectual disability, autosomal dominant 15 (OMIM:614608, 4/4)
- SMG8: Alzahrani-Kuwahara syndrome (OMIM:619268, 1/9)
- SNX14: Intellectual disability-coarse face-macrocephaly-cerebellar hypotrophy syndrome (ORPHA:397709, occasional); autosomal recessive spinocerebellar ataxia 20 (OMIM:616354, 7/7)
- SOS1: Noonan syndrome 4 (OMIM:610733, 15/17)
- SOX11: intellectual developmental disorder with microcephaly and with or without ocular malformations or hypogonadotropic hypogonadism (OMIM:615866, 1/2)
- SOX18: hypotrichosis-lymphedema-telangiectasia-renal defect syndrome (OMIM:137940)
- SOX4 (SRY-box transcription factor 4): Coffin-Siris syndrome 10 (OMIM:618506, 2/4)
- SPEN: Radio-Tartaglia syndrome (OMIM:619312, 2/32)
- SPRED2: Noonan syndrome 14 (OMIM:619745, 1/4)
- SPTBN1: developmental delay, impaired speech, and behavioral abnormalities (OMIM:619475, 1/29)
- SRD5A3: Kahrizi syndrome (OMIM:612713, 3/3)
- STAG2: Xq25 microduplication syndrome (ORPHA:521258, frequent)
- SUPT16H: neurodevelopmental disorder with dysmorphic facies and thin corpus callosum (OMIM:619480, 1/5)
- TAF4: intellectual developmental disorder, autosomal dominant 73 (OMIM:620450, 1/1)
- TBCK: hypotonia, infantile, with psychomotor retardation and characteristic facies 3 (OMIM:616900, 2/15)
- TCF4: Pitt-Hopkins syndrome (ORPHA:2896, very frequent)
- TFAP2B: Char syndrome (ORPHA:46627, very frequent)
- TFE3: intellectual developmental disorder, X-linked, syndromic, with pigmentary mosaicism and coarse facies (OMIM:301066, 2/5)
- TRAF6: Autosomal dominant hypohidrotic ectodermal dysplasia (ORPHA:1810, occasional)
- TRIO: intellectual developmental disorder, autosomal dominant 44, with microcephaly (OMIM:617061, 2/4)
- TSPEAR: ectodermal dysplasia 14, hair/tooth type with or without hypohidrosis (OMIM:618180, 5/5)
- USP9X: X-linked female restricted facial dysmorphism-short stature-choanal atresia-intellectual disability (ORPHA:480880, occasional)
- VPS13B: Cohen syndrome (OMIM:216550, 1/1)
- VPS33A: mucopolysaccharidosis-plus syndrome (OMIM:617303); Mucopolysaccharidosis-like syndrome with congenital heart defects and hematopoietic disorders (ORPHA:505248, occasional)
- WBP4: NEURODEVELOPMENTAL DISORDER WITH HYPOTONIA, FEEDING DIFFICULTIES, FACIAL DYSMORPHISM, AND BRAIN ABNORMALITIES (OMIM:620852, 1/9)
- WDR26: Skraban-Deardorff syndrome (OMIM:617616, 9/14)
- XYLT1: XYLT1-CDG (ORPHA:370930, frequent)
- YWHAZ: Popov-Chang syndrome (OMIM:618428, 1/1)
- ZMYM2: neurodevelopmental-craniofacial syndrome with variable renal and cardiac abnormalities (OMIM:619522, 1/19)
- ZNF699: DEGCAGS syndrome (OMIM:619488, 1/13)

Genes in whose patients this phenotype was looked for and not seen (1):
- FEM1B (fem-1 homolog B): neurodevelopmental disorder with behavioral, ear, and skeletal abnormalities (OMIM:621263, 0/5)

Further genes annotated to more specific terms (131):
ACER3, ADNP, AFF3, AFG2B, AMER1, AP2M1, APC, ARID1B, ARID2, B9D1, BAZ1B, BRCA1, BUD23, CA2, CAMTA1, CDH11, CDK13, CHD2, CILK1, CLIP2, COL11A1, CUL4B, CUL7, DEAF1, DENND5A,
DNAJC30, DPF2, DVL1, DYRK1A, EBF3, ECM1, EHMT1, EIF4H, ELFN1, ELN, FBN1, FKBP6, FRMD4A, FTSJ1, FUCA1, GINS3, GJA5, GJA8, GLA, GLI2, GNAI1, GON4L, GPC4, GTF2I, GTF2IRD1,
GTF2IRD2, HDAC4, HECW2, HRAS, HUWE1, IDS, KAT5, KCNN3, KDM4B, KDM6A, KLHL20, KMT2C, KMT2D, LIMK1, LTBP1, LZTR1, MAU2, METTL27, MLXIPL, NAA10, NAA20, NCF1, NEU1, NEXMIF, NOG,
NRAS, NSUN2, PAK3, PHGDH, POU4F1, PPP1CB, PSMB8, PTH1R, PTPN11, RASA2, RBMX, RBSN, RET, RFC2, RHOBTB2, RIT1, RNF135, RPS23, RPS6KA3, RPS7, RRAS, RRAS2, SC5D, SCN1A, SETD1B,
SHOC2, SIN3A, SLC2A1, SLC6A1, SMARCA2, SMARCA4, SMARCC2, SMARCD1, SMARCE1, SMC5, SMG9, SMS, SOS2, STRADA, STX1A, SYNGAP1, TASP1, TBC1D24, TBL2, THOC6, TMEM147, TMEM270, TMEM53, TOE1, TWIST2,
UGDH, VPS37D, VPS51, YY1, ZBTB20, ZEB2

Identifier: HP:0012471
Synonyms: Full lips; Increased volume of lip; Increased volume of lip vermillion; Plump lips; Prominent lips; Thick lips
Parent terms: is a Abnormal lip morphology
Child terms with annotated genes: Thick lower lip vermilion (149); Thick upper lip vermilion (29)
